Set: dentate nucleus, left
Species: Homo sapiens
Database: Harmonizome dataset Allen Brain Atlas Adult Human Brain Tissue Gene Expression Profiles
Set type: tissue
Association: gene-tissue associations by differential expression of gene across tissues
Measurement: gene expression by microarray

High expression (1582):
NSMCE3, MRPL21, AURKA, FUNDC1, EYA2, ATPAF1, ASAH2, PDZD8, SACM1L, AFG3L2, GBA3, SYN3, SLC25A19, SLC46A3, ZBTB1, FGF7, SMC2, SERPINB9, BOLA3, IPO8, ADGRF5P2, COX6B1, PITPNA, RFPL1, NAA11,
F10, EPB41L1, PREX2, P2RY14, BRAP, THAP10, SIKE1, SEMA3G, PLA2G7, HSPA4L, FGF7P6, CLVS1, MTLN, ARMH4, PFDN1, VWF, KRT222, DNAJC28, LIAS, ISCU, ADGRF5, SPNS3, CLEC1A, FHL5, C4orf33,
LOC100268168, CFH, SH2D2A, PODXL, USP8, TCIRG1, CABLES2, PAQR5, GHITM, CARD9, IRAK3, DFFA, RFX5, IDH3B, C19orf53, ACAN, UBA3, OPA1, FLT1, ATAD1, INA, CALML3, CD248, SLC25A46, DOCK6,
CFHR3, ADGRL4, TBC1D4, ACSL5, TM6SF1, SLC5A6, VCPIP1, RANBP6, CERK, CLEC2B, SLC38A1, VMP1, SOAT1, ZNF366, MGAT5, KLHL7, UCHL5, TBX1, CIAO1, SGPP2, MPP1, AKAP10, IDH3A, WWP1, ZNF165,
C17orf75, PPTC7, BEND6, KIRREL1, CCND1, ATP5F1C, ZNF385A, PEDS1-UBE2V1, ESRRA, NDUFA3, CNOT11, CCDC126, ACSL6, MFSD6, FOXF2, SRARP, SDHCP2, TMEM167A, CD34, EPAS1, ST8SIA1, CYTL1, PDSS2, FANCI, CYCS,
AP5M1, EDN1, PSMC5, SMAD6, CYYR1, CXCL12, LMLN, SNAPC3, MARK1, ZNF731P, MUSTN1, RGS5, ZNF367, FDX1, ATP10A, ELOVL7, STRADA, COPA, NCOA4, SLC2A1, VPS36, LAMA3, SLC4A11, DESI1, HAPLN1,
SDR39U1, MSANTD3, C1orf174, KANK4, NDUFA2, STAG3L4, SLC25A40, ITIH5, VDAC1P1, CS, DNAJA3, ARK2N, LANCL3, SLC6A6, ESYT2, ADCY4, ANKRD37, PDP2, TESMIN, CDS1, C12orf75, CLEC14A, MPC1, IPO11, NDUFA1,
GON7, GIMAP4, SACS, BTNL9, MRPS21, CPLX1, GPR85, MRPL35, FGD5, SRGN, RGL3, SUCLA2, HUNK, OLFML2A, MYH10, ACER2, GARIN5A, ATP5PD, EMCN, KLHL6, LINC00472, LGI3, FN1, NDUFV3, MRGBP,
RABEP1, MYCT1, NTAN1, MPDU1, SLC25A10, PLEKHH2, MRPL42, DYM, PTPRB, CHRNA2, RTL4, COBLL1, SH3BP4, SDHD, HIBADH, UBLCP1, EIF5A2, COX7B, URB1-DT, NDUFS1, XTBD1, SFTA1P, SP140L, STS, SCP2,
C11orf24, ANKRD34B, SLC12A6, LRR1, ISCA1, DYNLT5, RIMKLA, DYNLL2, RNF144B, LSM1, FOXQ1, TTC39B, MOSPD1, COLEC12, ATP8A2, NOSTRIN, MLKL, EPN3, ITGAX, NPR2, HEG1, NDUFC1, HHEX, RWDD1, ZFYVE19,
NDUFA7, MS4A6A, UQCRB, MRPL50, TES, PLAT, FBXO28, ASPN, FBXO48, ENG, PPP2R5D, ATP5MC3, ITM2A, ATP5PO, PTGDR2, TDH, GSKIP, NDUFB10, TLR2, THUMPD3, OSBPL6, GPAT3, A2M, ST6GALNAC1, ADPRH,
GAS2, KCNE4, TRPC5, ADM, CAVIN2, ACYP2, GNG11, LHFPL3, ABHD3, SLC4A8, NOTCH4, NAPA, ITGA8, ABITRAM, RBMS3, PIK3CA, RRM2B, SLC20A1, PPARGC1A, HERC2P2, CROT, TMEM70, GRPEL1, EDN3, DNAJC27,
CLEC2L, CASP5, CSAG1, KCNN4, CASP10, AUH, DCN, IL32, THSD7A, SLC16A6P1, SLC6A12, MRPL47, GFM1, MTMR4, MTOR, ATP5ME, PECAM1, CHCHD3, SNRNP25, SLC5A4, SLC16A6, ARHGAP31, PRELP, HERPUD1, FLI1,
NIPA1, LGALS13, KIF3C, TBC1D7, CLCN5, SMOC2, MIR3667HG, NDUFS4, SLC25A3, SLC31A1, KANK3, GBP4, TMEM141, SGK1, SULT4A1, FOXC1, SC5D, CCDC160, SLC35A4, MITF, ZDHHC3, ILRUN, PSMG2, GPX8, ICAM2,
SAMHD1, POLR2C, GBP2, NDRG4, SLC25A15, RHOQ, GABRG2, UBAP1, CLEC3B, CEP135, HMX1, HACL2, MARVELD2, MS4A6E, PLCL1, TMEM204, RALB, ZNF271P, PRKAA1, MAP9, SGO2, ESRRG, SLCO3A1, CENPK, VDAC2,
SYT3, HDHD2, NALF1, LOC727799, INSIG2, CLIC3, TGM2, SKIL, ETS1, ITGA1, TLCD3B, MTND4P12, SIX1, PTH1R, QPRT, GSTK1, ABCB1, LOC100130256, SPIRE2, IL10RA, PACSIN2, C1QL1, OLR1, VWDE, KCMF1,
CYSLTR2, MRRF, CLEC7A, SIAH3, NDUFS7, NOM1, COL1A2, BGN, CPT1A, RHBDF1, RBMS2, PPIC, MRPL55, MROH5, MRPL19, GHRL, APOLD1, RTF2, MSR1, UQCRBP1, CEBPG, MRPL2, HYKK, SPRING1, RNF128,
HSPA4, ATP2A1, LOC729305, TLX2, RAB14, NDUFA6, RLN2, DLD, TPP2, KCNK17, CDC42BPA, MTMR6, LOC283701, CFAP184, ARMC1, ITPR3, NEFH, TEK, MASTL, ZNF684, FLJ23867, TBX2, WDR12, MYOF, LETM1,
ATP5F1D, OR4N3P, MRPS25, TTBK2, ARFGEF1, PRX, COPS5, IRAK2, EID2, GGT5, RPP25, MAP7D2, UQCRQ, CKMT2, SMU1, PTER, SRD5A2, MINDY3, CH25H, TRNP1, VAMP1, PAQR9, GIMAP7, BAG1, CDH7,
PSMA3, INHBB, TTC1, AMDHD1, SLC7A5, SNX24, MOB1A, FAM216A, DNAJC18, SYT2, SLCO2B1, CASP4, SDSL, TFPI, ALDH1B1, CYP1B1, GPER1, F11R, WNT11, DOCK8, VWA8, KDELR2, SLC16A1, SPP1, CD53,
LRRC8C, RERGL, DIRAS1, NET1, VSIG10, KGD4, STK24, DIO3OS, ATP1A3, AFAP1L2, CLDN5, PIGW, EMB, GLRX2, SCRN3, MXRA5, CYB5D1, SLC25A51P1, GAS6, COQ2, ACER3, KBTBD3, DNAI3, PLS3, LAMTOR3,
ERICH2, TMEM167B, NEAT1, LTN1, SLC39A7, HAS3, PKD1L2, TBC1D8, TMEM140, GMPS, DNAJC21, IL1B, UBE3C, ANXA2R, ABCG2, RASSF4, RNF26, DAZAP2, OMD, CTSS, TOR4A, DIPK2B, UBE2G1, GADD45A, NSMCE2,
KCNH6, RUBCNL, SOD2, ALKBH6, TRIM37, EOGT, MBNL1, OR2M4, FGR, GABRA1, LILRB4, OSBPL9, TTK, CALD1, CBX3, LOC729164, HCP5, PLEKHG2, CFI, TMPPE, FXR1, PDGFRB, CCDC25, ATP1B1, ALG3,
MFN2, CENPU, CD59, CD4, LZIC, TIMCC, PDHA1, SCN4B, TBC1D8B, NDUFAB1, IDH3G, IMMT, RWDD2B, ADCY8, DCTN4, NDNF, DNAJB11, SLC25A51, PGBD4, DNAAF2, HSPC081, IGF2R, G0S2, LILRB1, RRP36,
LAMC3, ZNF808, MRPL9, NXPE3, MAP3K7, CMC2, PDHX, GOT2, ATP6V1E1, TMEM14B, COA5, DMBX1, SHD, SHE, LDHB, IRX6, PSMD12, MS4A7, DOCK9, CMTM8, SNTG2, ACADSB, ARHGAP15, CAV1, LPAR6,
CLEC18B, TIMM8A, TTLL7, SLC12A5, ANKRD29, APOL2, LOC728743, RNASEL, SWAP70, DNAJB4, SLC27A4, LINC00339, IGFBP6, MRS2, HRC, FER1L4, ISCA2, CD69, ARL5B, LILRB3, VMA22, CISD1, GIMAP8, FKBP2, PTPRC,
TIE1, MILR1, OR2A9P, ACVRL1, RBBP9, GIMAP1, NAA25, PLEKHA8P1, AP1G1, DPH3P1, STX1B, SNX12, MRPL12, CDCA8, C11orf96, USP6NL, HCN4, EXOC3, HCLS1, NOMO1, LHFPL2, RAD18, CLPB, GRSF1, PIAS2,
SHQ1, ID1, SLFN11, TBX3, ADSS2, SSUH2, MICOS13, GLRB, CHEK2, TBC1D19, FHDC1, FAM149B1, C6orf136, SFXN1, PNPO, RASSF8, NSF, RAB3GAP2, VAV3, IGFBP7, PTPN20, CD68, NARS1, HLA-DMB, NDUFV2,
MAP1LC3B, GAB3, EXOC6B, SLC6A13, TK2, CNDP1, SERF2, DNAJC8, PTCD2, SCO1, AIM2, SEPTIN6, SDR16C5, ACP1, LRRC32, MTFP1, PCK1, FOXL2, UBE2O, GLYATL1, NEFM, COXFA4L2, MSH2, SDHC, TNKS,
SLC25A33, CD79A, TRPM4, ITSN1, ESAM, MRPS12, RPP30, HMGB3P22, DNAJC11, TGFBR2, GTF2I, TMEM191A, WDR41, MRPS15, MDM2, UCK2, CA5A, C1orf54, TNIP1, GFM2, KAZALD1, HIGD1B, SLC39A8, BMP6, KCNJ14,
HAVCR2, ENTREP3, DCUN1D1, PDCL, MCL1, LGI2, OGDHL, FSTL1, MTMR7, IDE, CDKN2A, LRRC49, HSPD1, IL18, ZNF101, TMEM14A, PNPT1, RRAS, CD74, LPCAT2, CXCR4, TIMM8B, FCGR2B, SMOC1, CD70,
KCNA2, MBD2, TLR6, PRPF18, AP1AR, NKAPL, ECM2, TMEM44, TAF13, RSPO3, OAS2, FOXS1, MANF, UBE4A, NRSN1, BST2, LOC100129434, EPPK1, RCAN2, GRB14, PPIP5K2, DENND2C, EML2, LPIN1, CAB39,
NCOA7, IFI30, RABGEF1, NAMPT, SYT15, UBR2, ZNF705A, LRRC8A, UBTD1, FABP3, SCN1B, RND3, TRADD, MTX3, TFDP2, CADM4, NDUFA12, PNRC2, SLC25A13, ARV1, RHOBTB2, GIMAP5, PCP4L1, PCDH12, ZNF707,
EPSTI1, FCGBP, GIMAP2, SLC12A7, SLX9, HTRA3, PGGHG, NUP50, ETFB, KREMEN2, CD163, UQCR11, NAPSB, OSTF1, SLC38A3, ANK2, SLC11A1, PALD1, GSTT1, UBE2H, KCNA1, GNL2, PKM, CNN2, ISG15,
CYTOR, STX12, NR1H3, NEFL, UBL3, MIEN1, SNX29, EIF2AK3, RRP12, TDRD3, EIF4G3, CLIC5, MGC45800, CLEC9A, NKX3-1, BZW1, LARP4, MYG1, FBXO38, RRN3P2, PRKAR1A, NOX5, EMP2, CCRL2, LPGAT1,
CCDC92, MRPL41, SLC30A5, MRPL15, TMEM230, MFAP3L, DEXI, EXOSC3, NID2, IRX4, IL13RA1, CARD6, ECSCR, AHCYL2, TASL, LINC00652, PARD6G, UBE2Q2, WDFY4, LILRB2, SOX7, ADAM28, BIN2, PRDX2, OAZ3,
MYL12A, CNIH4, BORCS8, TUSC2, TINAGL1, TOMM40, SERPINH1, ASAP2, SLC30A1, ZNF195, TARP, CNNM2, MISP, ABHD12, PVALB, UBE2D1, PDGFB, FAM120B, FBXO42, KLF2, FRMD5, FGD4, XAF1, CLIP4, TCN2,
MYBPC2, SLC47A1, LOC728613, YBX3, SLC7A6, LINC00654, PLA2G4E, GRIN2D, LRRC52, EPM2A, TM4SF18, GOLPH3, KCTD9, CLCN4, HIC1, MTIF2, PMEPA1, CASC2, HLA-DPB1, LMBR1, TRPT1, DMXL1, ADGRE2, MYOZ3, F13A1,
SLC9A2, MFNG, HMOX2, SPG11, RABEP2, TNFSF10, WDFY1, SCN8A, TRAM2-AS1, USP33, PDCD6IP, ASRGL1, CPM, CTSC, RNASET2, TAOK1, ADCY9, ADGRA2, NID1, CYTIP, ADA, KDR, VEGFA, CD84, EMILIN2,
TAB3, FAM222B, IGSF3, HSPE1, PEDS1, IMPDH2, MRPL58, GPD1L, COX6C, TEX2, NDUFB7, SENP8, SRD5A1, QDPR, CRIPTO3, C7orf25, IFI44, FLVCR1-DT, ANKEF1, PPM1L, CASP1, LBH, FITM2, COTL1, GBP7,
OSTC, MCM3, HCRTR2, ANGPT2, FCGR2A, RAB11B, CLPX, BLOC1S6, PARP14, KYNU, ECT2, FZD4, KRT16P2, MYLK2, TRIM38, LAMB2, EPB41L3, ZNF592, SLC19A1, INTS9, LMO2, NCKAP5, MMUT, STXBP6, DDX4,
SAMSN1, AFF1, SIAE, MFSD2A, EDNRA, CABP7, SV2A, CYGB, COL11A1, S100A11, ASB13, ROBO4, MKLN1, KLF4, ANKRD42, DNAJC22, TMEM63B, STX4, C12orf76, MCF2, OTUD6A, MNMIP1, CMPK1, SIPA1L2, APOL3,
MRPL52, EMC10, TM4SF1, TRIM16L, CLIC2, LDLRAD4, ENY2, DLC1, CCDC89, ASAH1, DST, MAPK6, C1QC, TNFRSF10A, CCDC39, ACADM, SEMA7A, CCNB1, TLR1, ANKRD52, ACAT2, FAHD1, MPC2, NSG1, CMC1,
POU2F3, ENPP5, HLA-DPA1, WNT5A, EIF2AK4, EIF4E2, PMAIP1, TSPAN31, BCL6B, ERG, GLRA1, PPP1R3D, NKAP, ZMAT4, RHOT1, CEP20, TMC8, LAT2, SOX18, HLA-C, FRAT2, PIGC, HESX1, KPNB1, BTG2,
FES, HSPA12A, CEP97, ABHD16B, OR2T5, SLC20A2, LIMS2, SYTL3, PLAAT1, SMIM29, TMEM165, FCGR3A, AMOTL2, GLIS3, CAVIN1, ESRRB, AMD1, ARFGEF2, SERAC1, LRMDA, FRMD4B, SYAP1, ECSIT, HLA-DMA, MYC,
IFIH1, VGLL3, COPZ1, EIF2AK1, FKBP9P1, BCL2L13, DYNLT3, CEND1, ZNF260, CDKN1A, CARMN, ALG9, GNLY, ZBTB7A, EBAG9, ABHD10, SEC23A, KIF21A, TBX6, DYSF, AAK1, GCLM, NCEH1, TMC7, TRIM22,
GPR183, SPOCK2, FABP6, PPP1R18, TREM2, SLC24A4, LAP3, HLA-E, FCGR1A, CRMA, THSD4, ASNSD1, SCLY, MROH7, SMIM10, ZFYVE27, TDRD1, SPINK8, DOCK5, RHOJ, CEP170P1, RSRP1, SCN1A, COX17, ANKMY2,
TFEC, GDPD1, PTGFRN, LILRP2, ADAP2, PIP4K2A, TRPM6, SIK3, RCSD1, DPH3, LRRC70, SLC17A6, BEST1, CA2, PHKB, PSMC2, MEIS3P1, MYO1F, ST3GAL5, CFL2, ENTPD5, GOT1, TDRD10, GRAP, DYNC1LI2,
SOD1, STC2, OCLN, FMC1, MMEL1, ALDOB, DKK1, PCYOX1L, FOXL1, MYL12B, JAK1, NDUFAF3, WWC2-AS2, LMO1, OGDH, SLC16A4, GAL3ST4, APBB1IP, CSAG4, FRK, ACVR1, PRKCSH, FAM20B, GGPS1, FANCF,
LOC391722, MNDA, SLC6A15, ACBD3, ARHGDIB, LCE1E, RNFT2, STX8, CSF2RA, CDR2L, BORCS5, FMOD, ANO6, ARL1, RASAL3, GPR4, LOC389607, SIPA1, TOP1P1, DLAT, STK38L, NFS1, TACO1, UBA7, MAST2,
GJA4, KIF11, IGSF6, PTPDC1, RELT, IFI27, HRCT1, NT5DC1, LOC100289361, GPN3, UVRAG, RBM34, SLC12A2, DDX60L, XPOT, RAC3, PLXNB3, SEPTIN4, EVI2B, HMGB3P6, COPS2, NOS1, FOXD1, PODN, PREX1,
ARHGEF16, PTPN6, RUNX1, WDR55, AOAH, SDHAF2, KLHL11, CHADL, SLC25A20, PLD1, RRAGC, CDC50A, LILRB5, PRUNE2, NFATC2, FBLN2, MTIF3, IARS2, PTGER4P2-CDK2AP2P2, PCP4, LY96, COX5B, C3orf22, PPP1R14B, KPNA1,
SP140, NEDD9, POFUT4, ZSCAN5A, CYBB, BBS9, LILRA1, SDHAF3, RNF175, ZNF790, ACR, PLA2G12A, TMEM120A, SPTLC2, UBE4B, PLAC9, INPP4B, UACA, NME2, HSBP1L1, POLE3, TNFRSF10B, TM2D2, CASS4, NDUFS5,
USF2, AIFM1, MRAP2, COPS3, TSLIG3A, STK3, NOB1, RHBDF2, ANKH, BDNF-AS, NCKAP1L, SLC38A2, B2M, SCIN, TRIB2, DHFR, NCBP1, ZMPSTE24, PRKCQ, MAPDA, DYNC1H1, MRPL1, CPED1, CHCHD2, MED11,
SNAP23, MAGEA10, ATP6V1G1, DUSP22, ZBTB26, SANBR, RPS6KA1, CCDC121, PI4K2A, C11orf71, BUD31, GATA2, KCTD9P6, CDT1, TIMMDC1, SLC11A2, TMEM117, RIN3, AIF1, VPS50, PLBD1, GPR17, EPHA7, UQCC5, NQO2,
ELF4, IWS1, PHYH, MYBL1, TSC22D2, XIRP2, PICALM, DEF6, CRIP1, PPIL3, SQOR, STRN, PHLDA2, RHOQP3, AKT1S1, C5orf15, MDH1, NUDT8, GMCL2, MRPS9, SLC19A3, GLRX5, LPP, DCPH1, CDH19,
HSPA9, TADA2B, BLTP3A, ECHDC1, ITGB1, LAMP1, PLS1, DEF8, TMEM191C, SOX14, CHKA, ARHGAP22, IFT54, RET, EFR3B, GNAL, SAT1, CMKLR1, DDX18, ZNF443, COL6A2, OBSCN-AS1, PKLR, MIR17HG, TPM2,
MMACHC, LAMTOR4, RNF125, CAVIN4, BCAT1, SLC2A3, TMEM273, GPR149, STK40, SLC7A7, SEMA3C, ITCH, DNAJC1, OSMR, TIMM22, CCR5, AMPD3, CAPN2, PRMT3, TMEM132C, MAPK8, TYROBP, RCC2, CHMP7, HSD17B4,
DUSP1, TMEM184C, SCGB1A1, KCTD18, LEPR, SOX17, GREM1, ALDH3B1, C8orf34, FOXF1, GBP3, AIRIM, SRP14, CENPQ, BCL2L11, CCDC68, C1orf53, LGALS8, LGALS9C, RCBTB1, ZNF672, ZNF705D, CSDE1, NSUN4, VASP,
PTBP1, SEZ6, PKP4, RASGEF1B, ODAD3, OR2A20P, ELOVL6, IPO7, IL1R1, ADGRF5P1, ELOA3P, ELAVL4, ROMO1, COX4I2, MTRF1L, GCGR, MFF, FOXA2, COPB2, SRPX2, SIGLEC5, CDHR1, AIF1L, OSBPL1A, MIR4435-2HG,
USP46-DT, HLA-J, NME2P1, TIPE2, CAV2, C8orf82, DMRT2, CHRNA5, OR5K3, CFAP46, MYO1H, SPECC1, SERINC5, MRPS17, KMT5A, BCHE, RSPH14, LYRM1, TNFRSF10C, ZDHHC20, INSIG1, CCP110, GALNT8, OR9A2, NAALADL2,
LST1, CCM2L, OR5AP2, FLVCR1, BLOC1S5, ARCN1, UMOD, OTULINL, OCIAD1, HDAC2, RNF13, AEN, CX3CR1, ATP5F1E, OSM, LNPK, EMC2, ABTB2, EMP1, STX11, TNFRSF21, RAP1A, SERPINA6, TRIM16, LOC646513,
PCGF1, C5AR1, MTUS1, LRPPRC, ACP4, HYAL2, SILC1, ABCA9, CTTNBP2NL, HLA-DRA, CASC15, B3GNT5, APBB2, ABCD3, MYH9, LAIR1, ABCB7, MTFR1L, SNX16, SYK, FABP4, HLA-DRB4, AZGP1, ELOVL4, ITPRIPL2,
KATNAL2, CDA, RNASE1, MX1, BROX, BLNK, CCDC146

Low expression (50):
- FGFBP3 (fibroblast growth factor binding protein 3)
- SNX31 (sorting nexin 31)
- PRRT2 (proline rich transmembrane protein 2)
- LOC100289060 (G protein subunit gamma 10 pseudogene)
- AIFM2 (AIF family member 2, ferroptosis suppressor)
- RGS20 (regulator of G protein signaling 20)
- UBE3D (ubiquitin protein ligase E3D)
- FLJ40288 (Putative uncharacterized protein FLJ40288)
- GDF10 (growth differentiation factor 10)
- ID4 (inhibitor of DNA binding 4)
- RNF150 (ring finger protein 150)
- TUSC1 (tumor suppressor candidate 1)
- C14orf132 (chromosome 14 open reading frame 132)
- HIPK1 (homeodomain interacting protein kinase 1)
- ARHGEF26 (Rho guanine nucleotide exchange factor 26)
- ZNF134 (zinc finger protein 134)
- MED19 (mediator complex subunit 19)
- LOC728392
- NMB (neuromedin B)
- PYCR1 (pyrroline-5-carboxylate reductase 1)
- SNHG8 (small nucleolar RNA host gene 8)
- MDGA1 (MAM domain containing glycosylphosphatidylinositol anchor 1)
- LRRN3 (leucine rich repeat neuronal 3)
- PPAT (phosphoribosyl pyrophosphate amidotransferase)
- EML6 (EMAP like 6)
- PEG10 (paternally expressed 10)
- TMEM116 (transmembrane protein 116)
- LOC100287869
- TMIE (transmembrane inner ear)
- GRIK1 (glutamate ionotropic receptor kainate type subunit 1)
- SCAPER (S-phase cyclin A associated protein in the ER)
- RYR1 (ryanodine receptor 1)
- CLU (clusterin)
- NDST2 (N-deacetylase and N-sulfotransferase 2)
- KLHL26 (kelch like family member 26)
- RNF216P1 (ring finger protein 216 pseudogene 1)
- TMEM158 (transmembrane protein 158)
- LOC202181
- CLDN10 (claudin 10)
- MED26 (mediator complex subunit 26)
- PTOV1 (PTOV1 extended AT-hook containing adaptor protein)
- PACS1 (phosphofurin acidic cluster sorting protein 1)
- DZIP1 (DAZ interacting zinc finger protein 1)
- PDK2 (pyruvate dehydrogenase kinase 2)
- SELENOM (selenoprotein M)
- KCNIP2 (potassium voltage-gated channel interacting protein 2)
- FLOT2 (flotillin 2)
- PBX4 (PBX homeobox 4)
- WDR25 (WD repeat domain 25)
- PIGQ (phosphatidylinositol glycan anchor biosynthesis class Q)
